Organism: Danio rerio
Source: Alliance of Genome Resources disease annotations
Evidence codes: IEA electronic annotation

Associated genes (1):
- nr0b1 (nuclear receptor subfamily 0, group B, member 1): implicated via orthology, IEA based on NR0B1 (Hsa), Nr0b1 (Mmu)

Disease: X-linked adrenal hypoplasia congenita
An adrenal cortical hypofunction that is characterized by a reduction in adrenal gland function resulting from incomplete development of the adrenal cortex and has material basis in the nuclear receptor NR0B1 (DAX1) gene.
Identifier: DOID:0080156
Synonyms: adrenal hypoplasia congenita; AHC; AHCH; AHC WITH HHG; AHC with isolated gonadotropin deficiency; AHX
Parent terms: is a X-linked recessive disease; is a adrenal cortical hypofunction; is a Adrenal Insufficiency
